PD233179
Homo sapiens, Probes & Drugs

Targets (4):
- LMNA (lamin A/C): biochemical pActivity 5.1
- SMN1 (survival of motor neuron 1, telomeric): biochemical pActivity 4.65
- CREBBP (CREB binding lysine acetyltransferase): biochemical pActivity 5.55; cellular pActivity 4.9
- AMPC: biochemical pActivity 5.3
